Set: mek
Species: Homo sapiens
Database: Harmonizome dataset GeneRIF Biological Term Annotations
Set type: biological term
Association: gene-biological term associations from literature-supported statements describing functions of genes
Measurement: association by literature curation

Genes (118):
- ADIPOQ (adiponectin, C1Q and collagen domain containing)
- AIFM1 (apoptosis inducing factor mitochondria associated 1)
- AKAP13 (A-kinase anchoring protein 13)
- AKT1 (AKT serine/threonine kinase 1)
- APBB1IP (amyloid beta precursor protein binding family B member 1 interacting protein)
- APP (amyloid beta precursor protein)
- AR (androgen receptor)
- BCL2L11 (BCL2 like 11)
- BDNF (brain derived neurotrophic factor)
- BRAF (B-Raf proto-oncogene, serine/threonine kinase)
- BRAP (BRCA1 associated protein)
- CAV1 (caveolin 1)
- CBL (Cbl proto-oncogene)
- CCL15 (C-C motif chemokine ligand 15)
- CCL2 (C-C motif chemokine ligand 2)
- CCL20 (C-C motif chemokine ligand 20)
- CCN1 (cellular communication network factor 1)
- CCN2 (cellular communication network factor 2)
- CCN4 (cellular communication network factor 4)
- CCND1 (cyclin D1)
- CDKN1B (cyclin dependent kinase inhibitor 1B)
- CIRBP (cold inducible RNA binding protein)
- CXCL12 (C-X-C motif chemokine ligand 12)
- CXCL8 (C-X-C motif chemokine ligand 8)
- CXCR4 (C-X-C motif chemokine receptor 4)
- DNMT1 (DNA methyltransferase 1)
- EDNRB (endothelin receptor type B)
- EGFR (epidermal growth factor receptor)
- EGR1 (early growth response 1)
- EIF2A (eukaryotic translation initiation factor 2A)
- EIF2AK4 (eukaryotic translation initiation factor 2 alpha kinase 4)
- ELK1 (ETS transcription factor ELK1)
- EPHA2 (EPH receptor A2)
- ERBB2 (erb-b2 receptor tyrosine kinase 2)
- ERBB3 (erb-b2 receptor tyrosine kinase 3)
- F2RL1 (F2R like trypsin receptor 1)
- FCGR3A (Fc gamma receptor IIIa)
- FCGR3B (Fc gamma receptor IIIb)
- FGFR2 (fibroblast growth factor receptor 2)
- FOXM1 (forkhead box M1)
- GH1 (growth hormone 1)
- GIT1 (GIT ArfGAP 1)
- GRM3 (glutamate metabotropic receptor 3)
- HAVCR2 (hepatitis A virus cellular receptor 2)
- HIF1A (hypoxia inducible factor 1 subunit alpha)
- HSD11B1 (hydroxysteroid 11-beta dehydrogenase 1)
- HSF1 (heat shock transcription factor 1)
- HSPA8 (heat shock protein family A (Hsp70) member 8)
- IGF1 (insulin like growth factor 1)
- IL17A (interleukin 17A)
- ITGAV (integrin subunit alpha V)
- ITGB3 (integrin subunit beta 3)
- JAK3 (Janus kinase 3)
- KRAS (KRas proto-oncogene, GTPase)
- KSR2 (kinase suppressor of ras 2)
- LAMTOR3 (late endosomal/lysosomal adaptor, MAPK and MTOR activator 3)
- LOX (lysyl oxidase)
- MAP2K1 (mitogen-activated protein kinase kinase 1)
- MAP2K2 (mitogen-activated protein kinase kinase 2)
- MAP2K7 (mitogen-activated protein kinase kinase 7)
- MAP3K1 (mitogen-activated protein kinase kinase kinase 1)
- MAPK1 (mitogen-activated protein kinase 1)
- MAPK14 (mitogen-activated protein kinase 14)
- MAPK3 (mitogen-activated protein kinase 3)
- MAPK8 (mitogen-activated protein kinase 8)
- MAT2B (methionine adenosyltransferase 2 non-catalytic beta subunit)
- MCL1 (MCL1 apoptosis regulator, BCL2 family member)
- MIR17 (microRNA 17)
- MKNK1 (MAPK interacting serine/threonine kinase 1)
- MLANA (melan-A)
- MME (membrane metalloendopeptidase)
- MMP2 (matrix metallopeptidase 2)
- MMP9 (matrix metallopeptidase 9)
- MTOR (mechanistic target of rapamycin kinase)
- NCOR2 (nuclear receptor corepressor 2)
- NF1 (neurofibromin 1)
- NFKB1 (nuclear factor kappa B subunit 1)
- NRAS (NRAS proto-oncogene, GTPase)
- NTRK2 (neurotrophic receptor tyrosine kinase 2)
- OSM (oncostatin M)
- PAK1 (p21 (RAC1) activated kinase 1)
- PARP1 (poly(ADP-ribose) polymerase 1)
- PDGFA (platelet derived growth factor subunit A)
- PEBP1 (phosphatidylethanolamine binding protein 1)
- PEBP4 (phosphatidylethanolamine binding protein 4)
- PIK3CA (phosphatidylinositol-4,5-bisphosphate 3-kinase catalytic subunit alpha)
- PIK3CG (phosphatidylinositol-4,5-bisphosphate 3-kinase catalytic subunit gamma)
- PPP1CA (protein phosphatase 1 catalytic subunit alpha)
- PRKCA (protein kinase C alpha)
- PRKCE (protein kinase C epsilon)
- PTEN (phosphatase and tensin homolog)
- PTGS2 (prostaglandin-endoperoxide synthase 2)
- PTK2 (protein tyrosine kinase 2)
- PTPA (protein phosphatase 2 phosphatase activator)
- PTPN11 (protein tyrosine phosphatase non-receptor type 11)
- RAF1 (Raf-1 proto-oncogene, serine/threonine kinase)
- RAPGEF1 (Rap guanine nucleotide exchange factor 1)
- RARA (retinoic acid receptor alpha)
- RND3 (Rho family GTPase 3)
- RPS6KA5 (ribosomal protein S6 kinase A5)
- SAT1 (spermidine/spermine N1-acetyltransferase 1)
- SIGMAR1 (sigma receptor chaperone 1)
- SLC12A2 (solute carrier family 12 member 2)
- SLC5A5 (solute carrier family 5 member 5)
- SMURF2 (SMAD specific E3 ubiquitin protein ligase 2)
- SOD1 (superoxide dismutase 1)
- SPP1 (secreted phosphoprotein 1)
- SRC (SRC proto-oncogene, non-receptor tyrosine kinase)
- STAT3 (signal transducer and activator of transcription 3)
- STAT5A (signal transducer and activator of transcription 5A)
- STK11 (serine/threonine kinase 11)
- SUMO1 (small ubiquitin like modifier 1)
- TGFB1 (transforming growth factor beta 1)
- TLR2 (toll like receptor 2)
- TLR5 (toll like receptor 5)
- TNFSF9 (TNF superfamily member 9)
- TNKS (tankyrase)
- VEGFA (vascular endothelial growth factor A)
